Organism: Macaca mulatta
Source: Gene Ontology annotations
Aspect: molecular function
Evidence codes: IBA biological aspect of ancestor; IEA electronic annotation

Genes annotated directly (1):
- CYP27A1 (cytochrome P450 family 27 subfamily A member 1): enables, IEA; IBA

GO term: cholesterol 26-hydroxylase activity
Catalysis of the reaction: cholesterol + H+ NADPH + O2 = 26-hydroxycholesterol + H2O + NADP+.
Identifier: GO:0031073
Parent terms: is a steroid hydroxylase activity; is a oxidoreductase activity, acting on paired donors, with incorporation or reduction of molecular oxygen, another compound as one donor, and incorporation of one atom of oxygen
